GO term: pituitary gland development
Species: Macaca mulatta
Database: Gene Ontology annotations
Description: The progression of the pituitary gland over time from its initial formation until its mature state. The pituitary gland is an endocrine gland that secretes hormones that regulate many other glands.
Identifier: GO:0021983
Parent terms: is a gland development; part of diencephalon development; part of endocrine system development
Aspect: biological process
Evidence codes: IBA biological aspect of ancestor; IEA electronic annotation

Genes annotated directly (4):
- HESX1 (HESX homeobox 1): involved in, IBA; IEA
- PROP1 (PROP paired-like homeobox 1): involved in, IEA
- SALL1 (spalt like transcription factor 1): involved in, IEA
- SIX3 (SIX homeobox 3): involved in, IEA
